Set: STK36
Species: Homo sapiens
Database: Harmonizome dataset Pathway Commons Protein-Protein Interactions
Description: serine/threonine kinase 36. This gene encodes a member of the serine/threonine kinase family of enzymes. This family member is similar to a Drosophila protein that plays a key role in the Hedgehog signaling pathway. This human protein is a positive regulator of the GLI zinc-finger transcription factors. Knockout studies of the homologous mouse gene suggest that defects in this human gene may lead to congenital hydrocephalus, possibly due to a functional defect in motile cilia. Because Hedgehog signaling is frequently activated in certain kinds of gastrointestinal cancers, it has been suggested that this gene is a target for the treatment of these cancers. Alternative splicing of this gene results in multiple transcript variants. [provided by RefSeq, Aug 2011] (NCBI Entrez Gene Database, 27148)
Link: http://www.ncbi.nlm.nih.gov/gene/27148
Set type: interacting protein
Association: protein-protein associations from low-throughput or high-throughput protein-protein interaction data
Measurement: association by data aggregation

Genes (14):
ARMC6, CDC37, CDK5RAP2, CDK9, FRMPD4, GLI1, GLI2, GLI3, HSP90AA1, MAST2, PTCH1, SHH, SUFU, UBC
